Galloway-Mowat syndrome 3
Xenopus tropicalis, Alliance of Genome Resources disease annotations

A Galloway-Mowat syndrome that has material basis in homozygous or compound heterozygous mutation in the OSGEP gene on chromosome 14q11.

Identifier: DOID:0080245
Synonyms: GAMOS3; OSGEP-RELATED CONDITION
Parent terms: is a autosomal recessive disease; is a Galloway-Mowat syndrome
Evidence codes: IEA electronic annotation

Associated genes (1):
- osgep (O-sialoglycoprotein endopeptidase): implicated via orthology, IEA based on OSGEP (Hsa), Tcs3 (Dme)
